GO term: collagen-activated tyrosine kinase receptor signaling pathway
Species: Gallus gallus
Database: Gene Ontology annotations
Description: The series of molecular signals initiated by collagen binding to its receptor on the surface of a target cell where the receptor possesses tyrosine kinase activity, and ending with the regulation of a downstream cellular process, e.g. transcription.
Identifier: GO:0038063
Synonyms: collagen-activated RTK signaling pathway; collagen-activated tyrosine kinase receptor signalling pathway
Parent terms: is a cell surface receptor protein tyrosine kinase signaling pathway; is a collagen-activated signaling pathway
Aspect: biological process
Evidence codes: IBA biological aspect of ancestor; IEA electronic annotation

Genes annotated directly (4):
- COL4A2 (collagen type IV alpha 2 chain): involved in, IBA
- DDR2 (discoidin domain receptor tyrosine kinase 2): involved in, IEA
- DDR1 (discoidin domain receptor tyrosine kinase 1): involved in, IEA
- DDR2L (discoidin domain receptor tyrosine kinase 2 like): involved in, IEA
